Organism: Homo sapiens
Source: Harmonizome dataset HMDB Metabolites of Enzymes
Set type: metabolite
Association: protein-metabolite associations by manual literature curation
Measurement: association by literature curation

Genes (77):
ABCB4, APOA5, ARFGAP1, ATP10A, ATP10B, ATP10D, ATP11A, ATP11B, ATP11C, ATP8A1, ATP8A2, ATP8B1, ATP8B2, ATP8B3, ATP8B4, ATP9A, BDH1, CEPT1, CHKA, CHPT1, CLC, LCAT, LPCAT1, LPCAT2, LPCAT3,
LRAT, LYPLA1, LYPLA2, MOGAT2, PCTP, PCYT1A, PCYT1B, PEBP1, PEBP4, PEMT, PITPNA, PITPNB, PITPNM1, PITPNM2, PITPNM3, PLA2G10, PLA2G12A, PLA2G12B, PLA2G15, PLA2G1B, PLA2G2A, PLA2G2C, PLA2G2D, PLA2G2E, PLA2G2F,
PLA2G3, PLA2G4A, PLA2G4B, PLA2G4C, PLA2G4D, PLA2G4E, PLA2G4F, PLA2G5, PLA2G6, PLB1, PLCD3, PLD1, PLD2, PLD3, PLD4, PLD6, PLSCR1, PLSCR2, PLSCR3, PLSCR4, PLSCR5, PLTP, PNPLA6, PTDSS1, SCGB1A1,
SGMS1, SGMS2

Gene list: PC(18:4(6Z,9Z,12Z,15Z)/20:3(8Z,11Z,14Z))
Link: http://www.hmdb.ca/metabolites/HMDB08245
